Organism: Mus musculus
Source: Gene Ontology annotations
Aspect: biological process
Evidence codes: IEA electronic annotation

Genes annotated directly (1):
- Dera (deoxyribose-phosphate aldolase): involved in, IEA

Further genes annotated to more specific terms (27):
Ada Cda Dctpp1 Dnph1 Dpyd Dpys Dut Gda Itpa Nt5c Nt5c1a Nt5c2 Nt5c3 Nt5m Nudt15 Nudt16 Nudt18 Pnp Samhd1 Tymp Uox Upb1 Upp1 Upp2 Urad
Urah Xdh

GO term: deoxyribose phosphate catabolic process
The chemical reactions and pathways resulting in the breakdown of deoxyribose phosphate, the phosphorylated sugar 2-deoxy-erythro-pentose.
Identifier: GO:0046386
Synonyms: deoxyribose phosphate breakdown; deoxyribose phosphate catabolism; deoxyribose phosphate degradation
Parent terms: is a organophosphate catabolic process; is a carbohydrate derivative catabolic process
Child terms with annotated genes: purine deoxyribonucleotide catabolic process (16); deoxyribonucleoside triphosphate catabolic process (7); pyrimidine deoxyribonucleotide catabolic process (12)
